Transcription factor: MYC (MYC proto-oncogene, bHLH transcription factor) (part 2 of 5)
Species: Homo sapiens
Database: TFLink, small- and large-scale evidence

Targets, continued:
TBL1Y, ABCD1, MYO7A, DTX2, CYP2R1, CIB1, C3orf36, PPM1E, ZNF821, CRYBB1, NELFCD, ZNF394, EEF1AKMT3, SERPINB1, CBLN1, SLIRP, TMEM109, AACS, TSPAN9, C1orf226, ADCY7, LAIR1, C9orf72, NEIL1, WNT10B,
DSG3, CCDC85A, ENDOV, TATDN1, TRIM71, RND1, HTR2B, ARK2C, PRAP1, RAB25, BMP8A, DMPK, FBLN1, CTXN2, KRTAP5-9, STAMBP, TMEM158, BNIP3L, CIITA, HSPB3, PRAC2, LPO, LINC02881, SMIM9, TENT5A,
TMEM214, PPM1J, MOS, CCDC146, GOLGA6L2, MYOZ3, ERCC2, EPHA4, ADAMTS20, ZNF771, ZNF641, FAM180B, FRMPD2, HELB, FASTKD1, EYA4, TTLL3, LGI2, TMEM259, NOB1, MGP, HCST, ALDH2, NONO, UPK1A,
TMEM114, TRAJ53, ZNF599, PLAC9, NAA25, NOS2, INTS11, FMNL3, TCEAL4, DCN, ZFP36L2, C11orf24, SLC25A35, PLA2G2C, TMEM81, PADI3, NEU1, FBXO6, UBL5, GRSF1, TRNT1, TNPO1, ZNF66, PNPLA3, JMJD7,
CPLX2, MEIOB, PI3, FAM110B, MAP1LC3A, TRBV6-7, E2F3, GCC2, C22orf46P, SELENOV, LGI1, MDFI, ATP2B4, HNRNPK, ERBB2, ATL1, CPSF4L, ROBO2, IGLV3-21, MYBPC1, CC2D1A, ABCC1, LINGO3, ALDH1A1, SEC31A,
ALX1, DYNC2I2, LRBA, GDF1, THUMPD3, FKBP9, VPS9D1, MAFG, AGO4, TEX15, SLC5A3, PIGB, MXRA7, STK36, BGLAP, RPS10, CCDC14, SLC1A5, PIP5KL1, LRRCC1, SRGAP2B, ZNF841, SLC35E2B, KNDC1, IFT38,
PNPT1, SLC12A2, CATSPERZ, FAM32A, TMEM130, VIPAS39, FGF6, TRBV4-1, ADGRF3, TRIM11, OSGIN1, DBX1, NKPD1, ST8SIA4, ACTN1, AP5B1, ISG20L2, MYO7B, SLC7A2, KATNBL1, PRPS2, ABCG1, CGB2, ATP5ME, SLURP2,
ARPC3, PHTF1, WFDC12, SH2D3C, SLCO4A1, MMP11, CSH1, TRAPPC4, DHDDS, RANBP2, SHANK2, THAP12, COMMD4, SHH, GPD1, RBL1, LNPEP, KLK11, LAMTOR4, CSNK1D, CD300LG, KIF2B, PPWD1, CIB3, MBOAT1,
TM4SF18, TMUB1, TRIB1, ZNF850, FIRRM, SLC35F6, ADAMTS5, MPP3, SPMIP1, SOX14, MAP2K1, EVC, LAMA4, ADAT3, OSER1, FUNDC2, DGKH, WNT1, GEM, HOXB5, COQ3, TNK2, ZNF257, HLA-DMA, UBASH3A,
PSKH2, STX16-NPEPL1, CA13, TRIM67, TSPAN15, C1orf141, AKAP17A, PGBD2, TEX48, MIS18BP1, SMARCC1, IGHV4-28, HLA-F, EIF3K, IGLJ3, STAT3, MRPL44, TRAJ32, CCN5, SCAF8, FN3K, VCAN, CDK12, RIPOR1, SAMD3,
LIM2, PROSER1, GLS, FBXO40, GIPC3, RSBN1, ANK2, H4C1, REEP1, PDRG1, NTSR1, MTG2, TRIML2, C4orf51, WDR87, POLQ, VMA12, NTN3, KLRC1, RPL9, PHTF2, EFNB3, PNCK, PHLDB3, STAB2,
TDH, ABRA, LMOD2, CENPB, ZIC4, ZNF511, SEC24C, TMEM92, YJU2, VPS18, IQSEC2, HOXB7, GABRA4, CDH19, AZIN1, TAF10, IGF1R, CTTNBP2, RABGGTA, LIPG, FASTK, MAP4K1, KIAA0040, RPN1, SLC34A3,
ZNF835, ENTPD8, CLDND2, ETNPPL, PAFAH1B1, SLF2, PINK1, ZBED5, RALGAPA2, SAV1, SPINT3, ZDHHC9, HIKESHI, OPRD1, MSRB3, DOK4, ADAT1, CCDC25, PRM1, INAFM2, UBE2L5, SNAI2, PITPNA, MS4A5, G6PC3,
AJUBA, PSTK, FAM228B, CCDC183, BANP, LDLRAD1, RCHY1, MRAS, GPR50, LMBR1, NEDD4, FHL5, PPA2, MRLN, GLMN, GCNT7, SIM1, LASP1, PIP5K1A, PDE7A, TRPM1, AMT, KLK15, EPHB4, ALCAM,
OSTC, RPL27A, SLC4A1, IQCF5, GRK4, ZNF205, TBC1D20, SLC12A4, CFAP54, KCNN3, C14orf119, GJB3, OBSL1, SPIRE2, GHSR, CATSPERT, FERD3L, EZH1, ZNF512B, NPSR1, RPF2, ATAD1, CARS1, IGDCC4, SEPTIN1,
TNFSF13, PTPRH, MON1B, SHROOM3, KRT81, ERAP2, TRGV1, SLC19A1, ELOC, CLCNKA, SAP30, KY, CXCR5, TMSB15B, MARCHF8, FHL3, DNAAF8, RNF216, PADI6, B3GAT2, ACO2, UBE2T, SANBR, ZNF273, NUDT12,
INSYN2B, GOT2, KLHL22, AGAP2, XPO6, HECTD2, DDX49, GSDMC, CD6, PHF13, PINX1, VPS72, KIAA0586, COL7A1, HAVCR2, SSBP1, WDR27, F2RL3, STX11, TMPRSS3, DCAF13, ZNF184, CDCA5, BMERB1, RASGEF1C,
STYXL2, UFSP2, WT1, ATP7B, CDH20, EFCAB6, COQ8A, ST8SIA1, IFI44L, SVOP, JMJD4, ZNF107, MCFD2, LINC03043, ZBTB35, DSEL, TLCD4-RWDD3, FZD5, MIMS1, LGR5, OTULIN, MUSTN1, FAM43B, SNAP25, CSDE1,
DRC10, TESK1, GAST, MRS2, ZNF627, PSMG1, C6orf120, NOL10, ARPC1B, ACSL1, MEIS3, TBXAS1, TMX1, PLCD1, TRAPPC3, CALHM1, SHROOM1, GFPT2, TXNDC17, ARHGAP23, ZG16B, C1QTNF9, TVP23B, SFTA3, CGGBP1,
ERICH3, H2BC1, DCAF1, SHISA7, MAP2K3, SYCN, CBX7, RAB9B, LBHD1, LILRB5, MCCD1, NET1, IGLJ4, SLC1A6, TMIE, RABL6, MYO1H, DOCK9, SLC35E1, FOXF1, FUT6, DRAXIN, KCNC1, RPL4, KRT16,
TUBAL3, PHETA2, LAPTM4B, ANAPC1, RAB8A, TSTD3P, APOE, ZNF20, POGLUT3, TMEM40, CDK1, CCDC150, ADGRG7, PHACTR4, HSBP1, SLC25A6, CPNE3, SESN1, TUBGCP5, C1orf159, UBE2I, USF3, PSTPIP2, CORIN, DAAM1,
GABRD, TMEM45A, SLC12A3, IL12A, SCPEP1, KRT4, WDFY1, MYLK2, LYL1, C2orf66, CDH26, XRCC6, PLAGL2, MSANTD1, RGL1, FOXE1, CFAP53, MRPL3, TIGD1, ZNF497, NDUFB11, MACF1, RHPN1, H2AC4, CLPX,
ZNF354A, SEC61G, CXorf65, PTRHD1, COLGALT1, IGF2BP3, NFATC2IP, TP53TG5, DEF8, SLC16A13, STOX1, MAD2L1, EEA1, QRICH2, PLXNB1, TIMM8A, RNF224, FLT3LG, PDIA4, UBA52, SNX22, AUH, GAB4, PLSCR5, ATP1B2,
GPC4, INSC, PDHA1, GGH, C20orf203, SLC25A5, STMP1, FSCN2, CD2, SLBP, MECOM, DGCR8, MVB12A, SERTAD3, C7orf25, BLM, TRPM4, PIWIL2, UHRF1, TDG, COPS3, CREM, ZNF180, RPS4X, ACTR1B,
COA4, NEXN, ATP2A3, MED11, IGF2BP1, LIX1, TLX2, NUP133, SSBP4, FOLH1, CAV3, PYROXD1, ACBD3, S100A8, MUC17, FAM177B, EMILIN1, KRTDAP, NEIL3, SRP72, EIF4E3, NDUFA2, DYNLRB1, FLVCR1, MRAP2,
CYP27A1, THAP7, C1orf146, TLCD1, EVA1B, AKNA, CNGA4, CFAP36, FAM234B, CNGB3, MYC, PTPN2, CCT6B, MYH8, GTF2I, DNAAF6, CALD1, RPL17, KLC3, TMPO, GPATCH8, TRIM32, CCDC17, ABHD13, NFIB,
OCLN, MESP2, SLC25A16, ILKAP, PTCD3, HASPIN, YARS1, GADD45B, GRK7, ZNF433, ITGA2, BSX, TTC39A, HROB, SLC23A3, CILP, PAK3, ADAMTS2, ITGA7, ZXDC, SPARC, ZNF408, GPATCH2, ETV6, TRBV14,
ZBTB39, B3GNT5, RBP3, DVL3, ZNF283, TRIM66, MMACHC, DPEP3, ADCY6, HIGD1A, RAB35, BPIFA1, YWHAG, ZNF451, SMIM32, TOP1MT, SH2D3A, AHDC1, CYP4V2, ACAD8, CTNND1, LIX1L, LRRC3C, LRP5, OR52E6,
PLA2G1B, CNTN5, CCN3, SCAP, METTL23, KRTAP3-2, SLC22A13, RAB42, TRPC7, PHF12, SLC28A3, TMEM100, IHH, MAPDA, CCDC88A, CAT, TRIM9, CNKSR2, NKAIN3, PROSER3, ZDHHC1, PLPP1, ANKRD39, PSMA6, S1PR3,
CMTM3, ZNF350, SETD3, TMEM86A, PDIA3, TBC1D8B, SHISA2, PLB1, CNPY2, TPR, SLC9A2, EHD4, SLAMF9, ZPLD1, WNT2B, LGALSL, PCDHGC3, DMWD, CEP164, HAPLN4, NOC2L, GABPB1, TMEM94, NDRG1, ATP5F1B,
FAM50A, NWD1, FAM240B, FBXO28, RCL1, ATP5PD, SCYL1, MSX2, CTNNB1, DICER1, SHBG, PNMA8C, CD3D, TOR1A, LDLR, PRICKLE1, ZNF284, VPS8, PPL, TRAV8-6, PRDX2, CDK8, ARPC5L, CDC42, PLPP7,
IGHMBP2, MEN1, RIN2, MYG1, CUX1, DPAGT1, FAM89B, ZWILCH, HLA-DRA, DCLRE1B, DEDD2, PLXNC1, G3BP1, DYNLT4, CLDN16, KRTAP5-7, SPPL2C, RLN1, GNL1, SLC25A40, POF1B, CPNE1, NLGN3, TSKU, SDHAF2,
AFAP1, CRISP3, S100PBP, ATPAF1, EVX1, STK31, ZNF707, TMEM63A, SPATA12, TMEM270, TASL, PRODH, SPCS2, CCNT2, PKIB, LOXL2, RASAL3, EEF1E1-BLOC1S5, ABHD14B, EPS15L1, HS3ST2, SPATA7, SAT1, CFAP144, STARD3NL,
SMARCD3, CXCL1, TMEM187, MSGN1, OR10A3, NBPF3, POMT1, MAPK7, SH2D4A, TMEM183A, TECR, FDX2, SLX9, PHLPP2, LDHAL6B, GREM2, VWA2, FHIP1B, NUP54, CCL3L1, ZBTB42, R3HCC1L, CHCHD6, CFAP20, KXD1,
TARBP1, ST8SIA6, TRAJ12, GEMIN8, EMB, SGMS1, FOXL2, TNFSF12, TRAV20, IGLV4-69, ADNP2, PTPRA, GPAM, TRMT112, RFTN1, TDRD5, TTC34, CRNN, SIGLEC12, ASCL2, PAFAH1B2, LARP4B, MCRS1, EVA1A, MS4A13,
PRR12, ORC1, GATD3B, FSD1L, TJAP1, FERMT2, PLPPR2, ANKIB1, TRERF1, PSORS1C2, SCGN, CDH16, ECHDC2, CEL, ADAM32, KIF1C, FRMD3, YPEL5, PYHIN1, CFAP47, LY9, OSM, SYCE1, GMDS, GFAP,
APH1A, PPP2R5C, NDUFV3, FYB1, SMIM38, KLK2, INSYN1, EXPH5, PHB1, MROH7, NCK2, BRI3, SIX6, AGFG2, EPHA8, HDAC6, MYB, PIK3CG, TNFSF14, DRD2, FKBP14, RASD1, FAM76A, TFF3, ASPG,
NEFM, ZNF674, IWS1, RBFOX1, BIRC7, NELFE, CLCN1, UNC13D, TMEM132B, PZP, KCNJ12, MAZ, RPL39L, CEP63, ZNF684, TMC8, TMEM181, NDUFV2, AHRR, TNIP1, HAVCR1, TTC8, SLC27A3, LRRC43, SMAP2,
ZFYVE21, NUAK2, TRIP12, PKN3, RAD9B, DERL3, WASHC3, BIVM-ERCC5, NKAPL, PTP4A1, CALM3, COQ8B, PI4K2A, EPHX1, CENPM, WSCD2, PABPC1, CCDC71, SLC25A41, PRR22, NCKAP5, UGT1A6, GPR158, RNF217, AHI1,
WDR48, LZTFL1, LCLAT1, OPA3, EDARADD, TMEM202, CEP57L1, TERF2, FRG1, HOXC11, TRIM56, AKT1, ZW10, DBX2, DDX23, TGDS, GSS, HINT2, CCDC122, ZFAND2B, OR51B5, RIMKLB, DNAJC5G, IFT70A, EPN3,
POLR2K, UGT2B17, ENTPD6, FAM219A, LYRM4, PTGFR, MBP, CHPF, PIGV, RAB3GAP2, POLR3D, TMEM59, EZH2, MMEL1, ESR2, DST, TSSK1B, WDR74, CHAC1, SDF4, PTGIR, NOX5, PTAFR, MINPP1, EDEM1,
NMRK1, CEBPZOS, MESD, LRRC34, SLC25A36, COBL, AMZ1, KANK3, ARL10, TMEM131L, SAR1A, KIF13A, FCAR, AADAT, HOXD1, ZNF625-ZNF20, PGGT1B, PLA2G12A, ANKRD34B, RLIG1, DEFB123, SS18L2, NUDT22, YARS2, HEXD,
POFUT4, HMGB1, CFAP65, APOL6, ARMC7, CCL2, IL1RAPL2, S100A7A, CYP1A1, CST3, SLC39A10, TIFA, MAG, COMMD6, CHD9, TNPO3, FABP3, MAPK8, RSF1, SENP6, KRT78, TMEM216, CCDC15, ECD, MUC6,
METTL2B, DMD, BTBD2, CZIB, KLHL35, SHPK, TMEM154, LAT2, ERRFI1, ZNF75D, AQP3, PRSS3, ECPAS, NR0B1, ZNF853, SLC50A1, FNDC3B, PHETA1, DLX3, GRIK1, ZNF546, TXNL1, IL15, CACNG7, CACNA1A,
KMO, FBP2, MMP24, ZNF322, PRIMA1, FBXL2, ZNF280C, NDN, OVOL1, NIPAL4, CYRIB, ZNF510, STRN, MAN2B1, PHACTR2, PALM3, NIPA2, MAPKBP1, RTN4RL1, C3orf38, DARS2, AGTPBP1, EREG, CTSK, DTD2,
SMIM2, HFE, MTMR9, OBSCN-AS1, PEDS1-UBE2V1, SBDS, COMP, TPX2, MSL1, TRIM23, SYT16, GABRA6, ZNF541, ACBD7, ITPRIPL1, URB2, TMX2, SCAND1, TNFAIP2, HIRA, FNDC4, ACTA1, PRSS55, CCDC106, ZNF468,
TTC23, BRD3, CHST1, RGMA, LCA5, NTAQ1, OVCH1, ZNF571, MED22, ADGRG4, GRIN3A, PPP1R21, HTT, MTIF3, TRAPPC2, SLC10A2, OSMR, YTHDF2, SEMA5A, ATOH1, ZNF783, STAG3, TOMM6, PABPN1, FGL1,
CST7, PRPF18, ZNF200, PRR14L, ARRDC3, TMEM163, CYP51A1, ICA1L, ATG7, METTL1, CCRL2, MYMK, CDKN2A, GNA14, CACNG1, SMIM23, CCDC180, KCNIP3, ITLN2, BABAM1, ENTPD4, SPESP1, SPRYD4, SCNN1D, STRN4,
SAXO5, PRNP, LRRC53, BTBD10, F11R, RPS8, IFI27, PPIH, HSPA12B, NOL12, GATA3, OGDH, STAM2, TPST2, KCNJ2, CLEC5A, KIF20B, HOXC8, SCML1, COL1A1, HBD, NDUFA6, SPATC1, TESC, MCM6,
PLCG2, VPS13A, CCDC54, SNURF, ABITRAM, B3GAT1, FBXO2, SPG11, GPR19, FGFR1OP2, DNAJC2, SNAPC1, KIF4A, NFU1, PRPSAP1, SRARP, POU5F1B, AFMID, UBE2Q1, ODAPH, RPL22, ERICH2, GLI4, SRPK1, SELL,
BLOC1S2, ACP7, COX7C, GLP1R, WDR46, NPRL3, PECR, BRCC3, KRTAP10-10, PRPF8, C22orf31, GUCA2A, PPP5C, CNTFR, LUZP2, ANO9, UBQLN4, SLC5A10, PAWR, UBE2W, OTUD7A, CRYGN, SPOCD1, GOLIM4, PDE4A,
CLASP2, SH3BP5L, OAS2, EFNB1, ZNF680, MAP3K21, TRIP4, TMCO4, NCR3LG1, ALKBH2, SST, AARS2, NEUROG2, PALLD, MLLT11, GNB5, SMCO3, MYBL2, NDUFA5, FAM220A, CFAP90, BRMS1, CCL4, IFTAP, ZMYM6,
CAD, TMEM258, SETD1A, IQSEC1, OCA2, RING1, DDX51, SKOR1, PRPF40A, MAP4K3, FUCA2, FSTL1, PID1, LIPC, RALY, ZNF70, COX10, MAP1LC3B2, PNPLA8, ZNF136, NPR2, XRCC4, CHMP2A, HIC1, SLC22A4,
ZNF532, UBE2E3, ESRP2, DSCR4, NOL4, TRIM58, SPAG16, LARP1B, LILRB1, ZNF737, KCTD2, IRX3, RRM2, MAML2, RASAL1, DUSP1, IQCN, GHRHR, ADAMTS7, NEMP2, DPP10, RFK, GPC6, PIP4K2C, CYP2C18,
BGN, CNOT2, CUZD1, EHMT2, TSEN34, THRAP3, RNF130, MAP6D1, THAP8, GDF6, MANEAL, TMTC2, APIP, DSCAML1, IGLV7-46, IPO7, AMD1, UTP18, KLF17, MCMDC2, EN1, RFPL3, RAET1E, DNAJB6, CDK17,
CDK19, CLEC20A, MIOS, RPL15, SNX4, MTHFS, LEMD2, CFAP43, HTR3E, PACSIN2, ZFY, GJB7, ARHGAP1, ISY1, SPACA9, MYLK3, SAMD4B, SDC4, VASH2, OR10A4, ALOX12B, CHD1L, ZRANB1, MRPS2, TBCB,
NKX2-6, SFN, LAMTOR5, CHRNA7, LHX9, TRMT44, FOXM1, GNG7, PRICKLE4, KIRREL3, NFKBIE, SCG3, CPD, DIO2, LASP1NB, IGFLR1, KCNQ4, GOLM1, TMC3, PRC1, TNNC1, EID2B, APOL1, AKT3, ZZEF1,
LBP, ZNF560, MSANTD3, TAF3, AASS, GRPEL2, BST2, C5orf47, RRM2B, GOLPH3L, TMEM106B, ARRB2, ING4, POU6F1, MRPS23, GARS1, KCNA3, ADGRG5, ZNF280D, GPC1, AKAP19, JAK3, ACR, CNIH1, ZNF845,
MAD1L1, LHX1, RBP5, CERKL, NTNG1, BBS12, ZFYVE19, PRSS45P, SLC9C2, ACER3, C6orf52, EYA2, LENG1, TK2, BDH2, HERC2, BICDL2, IGLV1-40, OBSCN, PAFAH1B3, CD1E, FAM120AOS, CHD3, CACNA2D2, ZNF780B,
MLYCD, OR6C70, ARMCX4, TEDC2, PAQR3, ITGA6, DGAT2L6, TLL1, NNT, CYRIA, SIRT4, TSPYL6, DMRTA2, KLHL33, CFAP107, CDH2, CYTH3, GPR78, TMEM208, CD101, SERTM2, NCLN, TRAJ1, IL19, SERINC2,
PRKAB2, B4GALNT3, TEX22, SYNE3, COX4I2, DCAF4L1, PLCB3, PRCC, RTP1, TMCC1, TBC1D32, CCT6A, ZNF410, TMPRSS2, GSDMA, OAZ2, DCAF8, NT5C3A, SHC3, KLF13, SLC2A6, RIPPLY2, PIP5K1B, RPS25, QTRT1,
ADAM29, RFX8, GPR26, ESPNL, DPH3, FBXL12, NR2F6, PRR19, GDAP1, DKC1, ZNF547, RPS21, TMEM67, TTC31, PDCD11, NDP, NDUFB3, PABIR1, FASTKD4, GOLGA6A, SLC26A4, ATP2A2, FGD5, ABLIM2, SARAF,
PELI2, CCDC112, CEP89, SNAP23, MRPS18C, OR10H1, TOX3, LIMA1, TGFB3, TMEM244, CASP1, C18orf54, RUFY2, ZP3, PBDC1, CSNK2A1, GPR25, SPMAP2, MRPS10, UNC13A, COPG1, RRM1, EAF2, POU2AF3, OPN1SW,
RAB11FIP2, CTSA, ALDH18A1, PCED1A, DNAJC5B, ANXA6, FANCM, MEOX2, EFCAB11, HABP2, NOMO2, KDELR1, ETNK2, SRPK3, CIMAP3, LARS2, DIAPH2, CDC6, DYDC1, RIBC2, FKBP1B, FSTL3, SERPINB10, TCN1, FBXW8,
IRF4, IBA57, GEMIN4, TCF19, COQ5, H2BC15, OR51E2, BAD, EAF1, STXBP2, FLT3, RAB3C, PABIR3, COA7, HSPBP1, RIPPLY3, ABI3BP, NDRG4, TRAJ50, ZACN, ARHGEF39, CIB4, ZNF608, USP43, FNDC3A,
ACSL6, APOL4, PELO, EFHC1, VAPB, MRPL40, FOXI3, EEF1AKMT2, S100A3, FKBP10, IRF2BP1, CCNB2, RFLNA, TRBJ2-2P, RGS9, SCYGR10, ARHGEF4, DHH, TRAT1, TSC22D4, TRAJ31, CEPT1, NOS3, FSCN3, CCNB3,
FOXO3, MCCC1, DGKZ, MED10, SLC16A9, RPL24, C1QTNF8, CASR, B4GALT2, TEX261, DNAI1, TRAPPC2L, DNAL1, PDZD8, DACH2, FCGR2A, ZNF728, TRBV13, HNRNPUL1, DFFA, CGAS, TRBV5-1, SRRD, MUC4, MPND,
UCHL5, GNAS, GCSH, C6orf132, SLC5A6, KCNG2, COA5, KMT5A, NKAP, TMEM138, ACTB, NAGLU, PCDHGA7, NARS1, SEC14L5, C5orf24, NOTO, ROBO1, SMIM11B, PREPL, GIPC2, ESCO2, PRSS21, BRD1, MALRD1,
AP1S1, GALNT10, PALB2, CDH22, B2M, AP1S3, GH2, HEPN1, BEX5, ATP9B, TOR1AIP2, RTP5, CLIC1, MCRIP1, CRKL, ATP6V0A2, PPP3CB, PRSS33, INPP5J, LDHB, RTN1, UNK, CMTM6, MTHFD1L, TCTN1,
ROCK1, ST3GAL3, FLRT3, GCH1, USP54, ITM2C, EIF3I, SCO2, ILK, CPSF1, LRRC23, NLGN2, IGKV3-20, NFKB2, CCL24, SGIP1, PPOX, PYGO1, DPYSL5, NUF2, ALDH9A1, PI4KB, ESRRG, UFL1, FECH,
ANKRD66, ZNF813, TMEM44, ZNF202, PDE5A, SLC22A15, CIRSR, MYOG, ALOX5, MTAP, SNRPE, OSBPL5, PCM1, DDX41, RPP14, UGDH, TRPV3, HECW2, GADL1, ABCD3, TKTL1, TRPV6, HLA-DQB2, HLA-DPA1, DAB1,
ACP3, ZNF264, NSF, SLC39A6, MAN1C1, ZXDB, RTL8C, USO1, PAIP1, DIPK1B, BMP7, RP1, RPL35A, ACHE, PLCH1, ATP6V1E2, TMEM191B, DLGAP5, OR2V2, RBFOX3, SON, DALRD3, SNAI1, MIB2, CBY1,
UBE2Z, MEIS2, DENND6B, CCL4L1, HYAL1, EPHX4, VPS4A, FAM91A1, EEIG1, LSMEM2, SELP, AWAT2, NF2, KDELR2, ADCY3, SIAH3, PCDHB2, APOOL, ZNF705A, HLX, IGLC7, SET, SPA17, GLRA1, PRR5L,
PARK7, GOLGA7, SF3A1, CST8, LAMC2, DDX55, UMOD, IGSF3, PLIN3, CDCA7, BTBD9, ACTR3B, TTC29, DCLK1, VRK2, NDUFS8, RPRML, COL6A3, CCDC80, DCPS, CDH15, PSG8, LCE3A, LHCGR, SF3B1,
YPEL2, DEK, EXOSC7, TFAP2A, DCAF4L2, ENC1, HDAC7, TRAPPC8, OR4D9, TCEANC2, PPP1R10, KCTD4, ZNF799, MSMO1, CCDC88B, PCDH11X, RRP36, ZMIZ1, MUC13, TIMM29, SLC22A8, TRAJ27, RARG, STAT5B, F11,
BCL7A, BICD1, ICAM3, ERFL, RPP21, MYH10, BLTP3B, SWAP70, TENT5C, NHSL2, DAPK3, CELA3A, SOX13, IFIT2, CDH23, VIPR2, CCDC7, MDC1, EIF2S3, AMIGO3, ZIC5, ZNF880, IFT52, EIF4E1B, PSMD1,
SHISA9, RFT1, PTDSS2, TMEM126B, FOXJ1, PRRT3, LDHC, SRGN, RAMP1, OSBPL1A, BAIAP2L1, CDCA2, C20orf96, TG, SLX4, C7orf57, MTLN, PCSK1N, KLHL12, PCDHGC4, CCDC70, UBXN8, FADS2, ITGA9, TMED1,
XPA, CCDC33, MILR1, KCTD11, SHC4, L3MBTL3, TRAJ44, FAM221A, HEXIM1, IQCF2, ZNF555, PRKCZ, CEBPG, MDM2, SLC46A1, PRKAA2, SLC71A3P, IQCF3, ATP8B4, SELPLG, COPS4, CGRRF1, HOMEZ, NXT2, RIC8B,
VPS13B, CXorf38, DYNLL2, RFXAP, HSPA6, CCDC60, GFY, ZSCAN18, USP51, FBXO32, FOXN3, METTL5, RBM6, LECT2, CSNK1E, C1orf122, C1orf167, NAA60, FGF13, EEF1G, SLC67A1, ARSB, SPARCL1, PPP1R13B, IGHM,
SCO1, CDK5R1, ADD3, PRUNE2, CATSPERE, CRYZL1, PHOSPHO1, TMEM151A, SLIT1, MIX23, CDKN2C, BLOC1S5-TXNDC5, KLHL5, TTLL4, TNFRSF6B, HDHD3, LINC02693, BCS1L, SYNE1, ZNF33A, SLC1A1, RUNX1, STXBP6, SEC61A2, STARD9,
ZNF112, FAHD2A, SCIN, ANGPTL8, USP12, INPP5K, SMYD2, PHF1, ANOS1, ZNF691, CNPY3, CSRNP3, AASDHPPT, TMEM145, FAABTP, DNTTIP1, MDGA2, STAG1, ESD, FAM171A2, PIGF, PROCA1, PLXNB2, ERC2, SCARA5,
MYRF, EXOC7, ZNF736, SALL3, RCAN3, KLRG1, NUDC, NWD2, TSEN15, POLG2, FASN, TEX264, SPATA2L, FMNL2, KLK7, KIF21A, STUM, SRD5A3, MAGEB18, PCSK2, FRZB, CIMAP2, E2F2, STAG2, LACTBL1,
PTTG1, KHDC4, IRS1, PAMR1, MCOLN3, KLK8, IRAK4, ABCC4, INSL6, AIG1, PLA1A, TMEM123, CLN3, TMEM14B, SERPINB7, ZDHHC5, DNAJC28, CCDC124, RAB37, HOXD12, TESMIN, IPO8, CDYL2, ELAPOR2, COMMD8,
VAMP7, FBXL6, MAPRE1, PITX1, PREX1, LPAR5, CLLU1, MRRF, PCF11, AHCYL1, PRSS57, RSRP1, SRD5A1, AIF1L, RFX3, RAB11A, PLEKHM2, RLIM, PPFIA4, MYOM2, PNPLA1, ISCA1, LANCL1, TRBV7-3, IL34,
NDOR1, POLK, SEC31B, DSC3, MOB3A, NDUFB10, CHRNB1, GPR37, CENPK, CUL2, SLC9A5, GIGYF1, SH3BP1, REG4, TRIM26, FAAP20, BLZF1, GNGT1, MTHFSD, NYX, ADGRF4, FAM111B, FAIM2, OPLAH, COX20,
CCT2, KBTBD4, MAGI3, ICA1, CASKIN1, TXNRD1, KLRC4-KLRK1, TARDBP, CHRNG, RDM1, PATZ1, BEND6, UBR4, GINS1, PCNX4, PRRC2C, TCL1B, ATXN7, GLMP, PRDX3, PDK1, TPBGL, SPHK1, TAF1C, KCTD10,
SNW1, IPO11, RMND5B, LRRC70, ACOXL, EXOSC2, PRSS35, NUDT7, SLC29A3, RDH12, WDR49, TSPAN33, H1-8, ATP6V1B1, SPP1, NAT1, SLA2, POU2F3, GAR1, ANXA4, TP53I13, UNC119B, SLC35G2, PLA2G4C, SEC62,
TNN, PARVG, ZNF830, ATP5F1A, METTL13, IGLV5-45, AQP10, PELP1, COMMD3, CTDP1, POM121, SH3RF2, SLC26A5, TAOK1, PTGS1, YIF1A, EEF1A2, CKAP4, ARFGAP1, TRIM39, C6orf15, IRAK2, KIF3C, ELOF1, SULT1C4,
ZNF844, ARB2A, USH1C, INMT-MINDY4, TAFA2, ITGA4, PYROXD2, CCL26, SIK3, LACTB, TBPL1, RASEF, CCDC9, SUCLG2, TBC1D4, ZNF324, FAM217B, NTN5, DPEP1, CELSR3, USP14, KCMF1, AAMP, PTH1R, QPCTL,
NR0B2, MAVS, WDR41, CLDN4, CIC, GARRE1, MTHFD2, LUZP6, TMEM52B, OTUD6B, GDAP1L1, RETREG3, C12orf71, CHMP2B, ZSWIM5, CCDC97, SPSB2, GNAI1, NEK2, RPL3L, FANCI, PEX11A, SMPD1, ZBTB47, SOAT1,
HIRIP3, ZNF185, ELP2, C2CD2, RXRA, SLC26A6, REV3L, SUB1, ACAP2, DNAAF5, SPINK9, POLR3F, FCHSD1, PRMT8, RASL11A, IFITM10, TRBV11-1, REG1A, ZDHHC13, TMEM168, APOL3, FGF18, CDKN2D, CHERP, ACSL4,
UTP6, ST13, H2BC4, MTRNR2L12, HPCAL1, HAUS4, SPDYC, CEP135, ZSWIM8, HEY2, TBX5, SRRM2, ZFYVE26, VPS45, GEMIN2, POU4F1, VCPKMT, CDC123, IMMP1L, CLCN5, PSAP, ACTR6, BSN, PRPH2, JAK2,
EIF4E2, MYCBP, ZSWIM4, SLC30A1, ZNF18, TES, CS, POLG, ZNF345, LRRC8E, SLC29A4, SLC52A1, NBPF15, PCDHAC2, TMEM198, SPPL3, HBB, EBF1, DND1, MTSS1, GPHRB, B9D2, DAP3, RNFT1, CLDN23,
OMG, CSF1, UROD, CPT1C, CPPED1, CST6, ERGIC2, TMEM273, LPCAT3, HR, ATG4D, MAN2A2, SPRING, CACNG8, MIDEAS, RAD17, IGKV4-1, EXO5, CCDC137, CMTR1, RSPH6A, ANXA10, EXOSC5, OCLM, EPAS1,
TNNT1, PIGK, TNFAIP1, GTSF1, SYBU, WDR47, OGFOD1, R3HDM4, LCOR, H2BC26, ARL3, CSTF3, NOXA1, MAPKAPK3, PBX1, ANKRD36, QNG1, DCAF16, ZFP90, FTCD, SRC, WSB1, HHIP, TMEM182, ZNF77,
PLP2, MRPL38, TMEM39A, IL13RA2, FRY, PACRG, SLC46A3, GPRC5B, VWC2L, TECPR2, DMRT3, TIPE1, IBTK, TRIM68, HTR4, RNF151, TBC1D22A, MPEG1, SBF2, RTN3, PLAUR, KPNA6, DET1, SPIN2B, CACNA2D4,
TF, TMEM54, OTP, FOXN2, LGALS3BP, ARL17A, TXN, CD2AP, SOD3, CAPRIN1, FAM81B, ZBTB17, SHE, PRDM10, CORO1B, FHL2, MCEE, SLC2A8, CLPB, FRMD6, KAZALD1, TRAJ10, TMEM263, FKBP15, WRN,
JADE1, ATP13A3, TRAJ56, CTSH, STARD8, PPP1R13L, BEX3, RCOR3, IFIH1, CCR5, DUSP7, HSP90B1, DZANK1, EXT2, THBD, C12orf43, ACTR8, CHURC1-FNTB, ADAT2, PSMB3, MCL1, MYH7B, TNFSF11, GCLM, RABGAP1L,
FGF7, RBMS1, ATP6V1G1, TMEM196, GRINA, NCKIPSD, NDUFB8, USP40, BRINP1, CTH, IGF1, DENND4B, ANKRD40CL, KLF2, RASGRP4, ZNF654, IGLV11-55, VPS37B, RYBP, TIPRL, GRIP1, HCRT, MPG, GSDMD, CSTF1,
NUDT5, GSX2, NFATC1, DNAJC9, TLR5, ECHDC3, ITGB3BP, ARHGEF37, C16orf95, TP53BP1, GPAA1, SLC9A4, RNF212B, RBPMS, HEPACAM2, CD209, UNC13C, CRYGC, UCKL1, FGF3, LMAN1L, TACO1, SOCS7, NKG7, NEBL,
BECN1, BATF, PHGDH, BLVRA, NYAP1, TTC7A, CENPV, GZMB, WHRN, GLYCTK, F9, SHLD1, AKR1C3, RAMP3, HOXA4, AVPR1B, DNLZ, IRX2, TLDC2, LRATD1, TK1, SOCS1, MOGS, PAPSS1, DLGAP4,
RCSD1, TBC1D10A, AARD, PRSS27, CFAP298-TCP10L, CYBB, C10orf105, MVK, LGMN, LOXL1, CCDC117, SLC34A1, GPAT4, UBE2A, SLC25A24, C5orf63, OTUD7B, ADAMTSL4, FBXL4, RNASET2, BMAL2, EXOSC6, TNFSF4, DAPK1, PIH1D1,
NANOS1, TELO2, RHPN2, ZC3H14, C5orf52, CRTAP, RARRES2, ZNG1C, ERBB3, TMEM150B, MYO18B, UEVLD, TRAJ7, MEIG1, MC2R, CAMK1D, KANSL3, KCNMB1, BRWD1, PTPN18, RFX7, SRPRB, HECW1, SF3B6, PTHLH,
ELAVL1, TSSK2, IFT74, ARMC10, ACVR1C, CEBPD, DDC, NHEJ1, LGALS12, HIGD2B, FAM163A, ARIH1, CMTM5, MTMR11, FNDC1, DNASE1L1, IER2, TXNDC16, NCS1, SYSRN, RSPH3, MMRN2, LALBA, APPBP2, SCN4B,
KIF26A, MCPH1, RAB5IF, CTHRC1, NDUFS7, YAE1, GM2A, GGT7, GMNC, COL4A4, AFF2, PRR3, SH3GLB2, DHX34, PTPRM, ZDHHC19, CEP41, LCNL1, DMRTB1, FAM117B, DDN, RNF103, RPUSD1, URB1, TRAJ14,
IGLV3-16, MTRF1L, MRPL22, ZNF250, SNIP1, RHOH, ZNF765, KLF8, XRCC5, PTCH2, ARFRP1, CENPI, MICAL3, TRADD, CPNE4, ANKMY2, IL23A, RRP8, ZNF529, ATG3, PJVK, SHANK3, PARP14, GJA9, FYTTD1,
IKBKG, ENPP7, MATN1, STK38L, SASS6, APOA5, WNT11, CLPTM1, ZBTB18, CYFIP1, IRF2BP2, ZFP62, SPTAN1, IGHG4, SPTB, DPH6, SERPINE1, GRID1, CD200, KIFAP3, DPEP2, PEBP4, PYCARD, DENND1C, LAG3,
CYBC1, NSUN7, IRS4, SLC46A2, PHIP, MYL5, IGKV1OR2-108, KCTD7, PRMT5, CCDC24, CHST9, RECQL5, MACROH2A2, STAT6, BUB1, MAT1A, S100A11, YWHAH, DDX1, TRBJ2-6, TMEM250, AP2S1, DGAT1, PVALEF, ARHGAP30,
LZTS2, MSTN, PROM1, SCGB3A2, ARHGEF16, CPA4, ZNF648, ADAMTS1, SNX13, AP3D1, UBXN6, DGUOK, TMEM169, CSNK1A1L, SYNM, RAB3GAP1, DNAJB13, FADS6, MSRB1, APOO, EPX, LRRC8B, ESYT3, MUC12, LUZP1,
CD8A, TMIGD3, LIN9, KLRC4, CFD, NUDT15, KCNIP2, GPS1, SH3GL2, LAMB2, POLR3A, NRIP2, SLC30A6, CST9, QTRT2, SOHLH1, ZNF470, GCFC2, ATL2, GFM1, BMP1, NALCN, NKX6-3, LMO7DN, GPRC5C,
GALR3, BTN2A1, CLK4, MYORG, FNBP4, MAP2K5, NOL8, SLC10A7, UPF3B, AKR7A2, DGKE, NUDT2, TNS1, TFEB, IGKV6D-41, SIGLEC10, ASB4, MRPL18, CIART, RHOG, RUSF1, IL23R, RNF208, WDR19, SLC16A3,
HMX3, MLN, CDC23, PFDN4, SAR1B, SPMIP10, LTBR, DDX46, SUCLG1, SDR9C7, SLC25A21, PWWP2B, KATNA1, PAGE2, GSTO1, PLXDC1, REP15, STOM, MIA-RAB4B, SIRPB2, ALDH3A1, LGR4, MTCP1, MAST1, TRAV36DV7,
KALRN, CEP126, URI1, ACOT12, FNTA, SPMIP9, HACD3, PORCN, KCNC3, CHKA, TMEM101, LGALS7, MARCHF2, PLEKHA2, AS3MT, RETNLB, AOX1, CCDC82, SLC11A1, NPC1, LSM7, COX18, JTB, CATSPERD, PABIR2,
THSD7A, KANSL1, SMIM10, ADAM17, ABI1, DRC12, ACAP3, GTF3C6, NANOS3, LYZL2, CTDSPL, LRP11, RANBP3L, LYRM1, NCR2, KCTD5, MAPK11, ATG2B, EPSTI1, PPIL3, EXOSC4, GPR143, WDR3, SERPIND1, ZNF584,
IFT56, NEFH, ZNF805, HIVEP1, COL26A1, FKBP1A, ERC1, SNX12, ODF1, TMEM64, EFEMP2, MIEN1, GPR18, KHDRBS1, ZCCHC24, ZBTB41, MTFMT, HOXA3, BTBD19, RPL36A-HNRNPH2, REV1, PRPS1L1, TRAV19, MYO1D, ZNF286B,
TRAJ2, ZCCHC4, GRM8, ATP5MC1, ISOC1, SERINC3, TAF1A, NIFK, TMEM9B, TRIR, ORC6, SOX12, GPR141, ATP6V1A, MYL10, GATA5, IGLV1-51, KHDC1, MYH1, ZC3H6, BDH1, TIMELESS, DDIAS, TFF1, LRRC8D,
ABCC11, ZMAT1, SPATA20, FRMD8, ZNF274, CCND3, MPV17, RHOBTB3, OR4D2, GALNT11, DNAJC25, DLG2, CSAG1, ADGRL3, CARMIL1, NTPCR, SGCG, MYNN, LIPN, SCML4, PWWP3B, ADRA1A, MELK, PPP4R4, LST1,
OR2A5, TBCE, COX8C, P2RX6, CCDC121, PTBP3, TIA1, CTNND2, SLC15A5, RXFP4, USP7, FGF19, UTS2B, PRLH, TBC1D25, LHX4, GAS2L2, BACH1, NOC4L, IFRD2, PROKR1, STK35, CLCN6, TNC, CD34,
ADIRF, XPO4, TYRO3, LARGE1, LRRC72, BCL2L14, CEACAM8, ATRIP, MYO19, UBE2B, TOR2A, MOGAT3, BACE2, SNX5, RAB6A, IZUMO1, ESRRB, DPF3, TEKT1, FARS2, SYTL5, QDPR, LRRC8A, MIPOL1, RNF225,
SYCE2, HENMT1, TRIP11, CSDC2, NBAS, TRAJ54, NDST3, LEFTY1, PRPF38A, CPNE7, SIRT5, CHCHD4, PCDH10, SNX17, USP37, RASSF8, SRSF10, LGSN, IMPDH2, SFXN4, QPCT, SENP2, AAK1, UBFD1, AGRP,
TRAPPC14, GTF2F1, LAMC1, GYS1, EMC8, LSM2, OSCAR, SLC47A2, EEFSEC, DIO1, CLDN22, IL11RA, ZNF239, INPP5B, CCDC59, UNC5C, TXNDC2, TOMM34, INSRR, TERT, AIF1, NCAPG2, SPMIP6, GLTP, SLC3A2,
ASNSD1, GP2, POLR1A, ZNF263, MARVELD2, MRPS21, RNF8, ZNF770, PKHD1, RIPPLY1, PER1, CLTA, LRRC3, LMNTD2, SMC5, ARHGEF9, LRRC8C, CCDC78, VAPA, CSTF2T, KRTAP20-1, INO80, DNAH6, NBPF26, TGFBR3L,
RPS19, PIK3R6, ARL5A, ABHD14A, C2orf68, GAB2, PDE4DIP, MEGF11, BRDT, GSTP1, ZNF788P, SHC2, PIGQ, PFN3, FBP1, GDPD4, HMGA1, ASXL1, VEGFB, DOLK, PRR4, NCBP1, RANGRF, DEF6, SFT2D1,
CARMIL2, IFNGR1, ERLIN2, TGM3, RETSAT, SLC31A1, PTPN12, SULT1A2, GABRB1, MRPL24, PXMP4, ZNF775, USP5, MVP, TRIP10, GRAMD2A, ADRA2C, LY6D, CDK4, LAMA1, LHFPL1, BEST2, TBCC, BLOC1S1, PRKAG2,
CD36, IL21, ZIC3, LHX3, BRD4, CCDC32, ADAMTS3, CLNK, DNASE1L2, PDLIM7, DBF4, DOK7, TICRR, PYGM, CEACAM18, ANKRD52, NLRC4, CHCHD5, ZNF580, ZMYM2, FEN1, GET3, AMBN, KRTAP4-8, HOXA9,
CDH13, SCN1B, TRBV20OR9-2, ZBP1, NRSN1, CLIC5, PRDM9, CNTN2, REC8, ST3GAL5, MAOA, PLCD4, JADE2, SIGIRR, INSYN2A, RFC3, ZFP3, ANKDD1B, DYNLT5, ABTB1, LINC02898, TMEM87A, IQANK1, CLN5, PGM3,
ELK4, BCAT2, PRKD1, PPAT, FABP7, PER3, LRRIQ1, ENOSF1, RD3, DNASE1, CCDC172, ISOC2, RIOX1, KLHDC7A, ALKAL1, MFAP5, RGS2, BUD13, KLF11, KBTBD12, RIMS1, OSBPL2, PCP2, CD38, FOXA2,
SLC38A10, KIAA2012, ARMH2, SPAG9, KRTAP4-16, AGPAT3, PNPLA7, TNNC2, SMAD3, CLC, SERP2, KLRK1, CBS, ABRACL, UQCC3, LILRB2, PIAS1, TLN1, RPE, SPAST, ANKRD54, ISL2, VWA7, SMIM11, UBL4A,
KIRREL1, COL14A1, ATP13A1, TCAF2C, DPM2, EDN1, CATSPER4, GALNT13, SCN2B, SLC16A11, PI4K2B, ZNF804A, EFNA1, DLAT, PHYHD1, C4orf33, COPS7A, DRD4, ZNF814, LRRC45, ACP4, UQCC5, KIF5C, MEMO1, SCIMP,
UBQLN1, PTPRN, C8orf58, SCP2, HSPA1B, CDKL1, CBY3, LAX1, ORMDL3, RGS3, CLTB, TLL2, SUPT6H, MRPS16, TRPC3, LYPD1, FRMD1, FBXL17, CDK15, PLXNA4, SLC25A48, CD46, NEO1, PRR23A, PRKD2,
MRPL17, HSDL1, XDH, PTX3, BAZ1B, ZNF84, HYLS1, HPCA, C2orf78, UPF2, MYH14, TENT4A, CXCL3, ZNF891, DEPDC1B, PHC2, SLC38A9, MAX, SLC6A14, WNT3, CTNS, TSLIG3C, TIMM23B, TRMT11, HDAC2,
PRDX4, CAMKK2, BAIAP2, RHNO1, MTARC2, WDR82, ZNF91, LRRC71, PAX7, TCF25, IGHD3-10, UBE3D, KBTBD2, PAGE1, IDH3B, SPTLC2, TANC2, ATMIN, ELN, RPTN, ELOVL4, RBP2, CYP2A7, FLAD1, STEAP4,
NKRF, ZNF175, CTRB1, MEF2D, RUBCNL, KDM4A, HHLA1, KDSR, HIVEP2, REXO2, VTCN1, APOBEC3F, DDX3X, IGF2R, RPS27, ZNF860, SDHA, ANKUB1, IRF7, GPATCH4, TTC3, SELENOI, HDGFL3, NCOR1, PROC,
SLC25A33, TP63, RASSF6, MXI1, SLC39A5, MEGF10, DUSP15, PDZD9, TBC1D14, TRAF3IP3, CD4, BAMBI, POLR2M, SOS1, ECE1, DDX27, DEMA1, PEX39, MED20, MAPK1IP1L, SH2D4B, EPM2AIP1, SPAG8, PILRA, ARHGAP25,
SLC7A3, RUMY2, REEP2, IFNA6, MPLKIP, STOX2, GNE, TXNDC11, HDAC4, SLC5A11, OPA1, ZSCAN29, NAV3, KIF5A, FBXO43, MAST4, TENM4, POMGNT2, TMEM184C, EXT1, C8orf44, RAB38, FXYD2, FOXRED1, COMMD7,
LKAAEAR1, SLC9A8, ACSM4, SCN4A, STS, KLHL6, CTSO, TOPBP1, AFM, SMU1, ASTN1, DCTN1, SDR16C5, MIER2, PIN1, SNX3, MYOCOS, PLCH2, NDUFB1, CRADD, S100A13, TOMM40, GPR137B, DNAJC21, ICAM2,
KCNH8, NRAP, TLE3, ZBTB11, SIX2, ULBP3, NOD1, CHIA, CCDC9B, ZNF667, AKR1E2, VPS53, EVI5L, CTNNA3, HBP1, GON4L, IGHV3-23, PDE11A, NRBP2, FAM53A, CNTN1, MZT2A, TIMP1, ELMO3, ZNF219,
ZNG1E, SUPT16H, GPC3, SLAMF8, TMCO1, SH3PXD2B, GSX1, SIAH2, TREML4, VPS35, KCNAB1, MINDY4, FRMPD1, PRKD3, SNCB, RASGRP2, C5orf46, SHISAL1, FRA10AC1, INAVA, VWA8, PYY, TSN, PRRG4, WNT7B,
UCHL3, POLDIP2, PFKFB3, CCDC192, IFT122, DNAJC19, RAET1L, ABCC12, CLK1, OBI1, FAM167B, PSMB7, AXL, HOXC10, SLC38A8, P3H4, ZNF282, CYP11B1, FANCB, CASP8AP2, RAI2, PLPPR1, MTCL1, LRRC4B, NDUFB7,
ZDHHC14, LRR1, DMAC2, TPTE, UBR1, GALNT6, ZNF776, HOXA6, UNC45A, KIF1B, DNA2, CGN, CNTNAP3, OR10J3, POM121L2, ZDHHC20, CYB561D1, XKR4, BORCS6, NCF2, PANX1, TAS2R38, PTP4A2, KCNMB4, TP53RK,
KCNK5, POPDC2, FAM199X, OR13J1, PIGA, SEC23IP, RPL10A, GBX2, SNAPC5, TPPP3, HERC3, SLC2A1, SPINK13, MMP19, TEF, TSPAN3, LEUTX, ODAD1, SLC12A8, NDUFS4, HDIP1, SIL1, RPL13A, CDKN2AIP, PNMA1,
RABEPK, MCU, BCAM, YIPF7, BBS2, ZNF426, ABHD12, MUC20, DDX54, RPS6KC1, MTREX, AKAP9, PRXL2A, VPS33A, ERCC1, DEFA6, CHTF8, PCYOX1, PADI4, ILF2, SOCS6, JAK1, TRPV2, R3HDM1, ISG15
